Organism: Homo sapiens
Source: Probes & Drugs

Targets (5):
- CYP2C9 (cytochrome P450 family 2 subfamily C member 9): biochemical pActivity 4.68
- CYP2D6 (cytochrome P450 family 2 subfamily D member 6 (gene/pseudogene)): biochemical pActivity 4.57
- CYP3A4 (cytochrome P450 family 3 subfamily A member 4): biochemical pActivity 4.98
- KCNH2 (potassium voltage-gated channel subfamily H member 2): biochemical pActivity 4.96
- OPRM1 (opioid receptor mu 1): biochemical pActivity 5.52

Compound: AM-9747
